Phenotype: hepatic portal vein
Species: Danio rerio
Database: ZFIN single-gene phenotypes, by affected structure or process
Description: Vein that collects blood from the small intestine, pancreas and spleen and routes it through the liver.
Identifier: ZFA:0005090
Synonyms: HPV
Parent terms: is a anatomical entity; is a vein; part of liver
Aspect: zebrafish anatomy

Genes whose perturbation gives this phenotype (1):
- phactr1 (phosphatase and actin regulator 1): (disorganized) s843Tg + MO1-phactr1 ZDB-PUB-161030-6
